Central Apnea
Homo sapiens, DisGeNET, all sources

UMLS: C3887548
Class: Disease or Syndrome

Score 0.1 to 0.3 (2):
- MTOR (mechanistic target of rapamycin kinase)
- UNC80 (unc-80 subunit of NALCN channel complex)

Score below 0.1, mostly text-mined (6):
PHOX2B, BDNF, PLCB4, SLC5A3, TRPV1, REM1
